Organism: Homo sapiens
Source: ChEA3 tissue library, colon
Content: genes co-expressed with the factor in samples of this tissue

Co-expressed genes (300):
DMC1, CFAP251, ZNF557, MTO1, FBXW12, KIR3DX1, SCD5, CCDC144A, PLEKHD1, ZNF562, ZNF431, SLFN12L, MCF2L2, C2orf81, FAM227A, CFAP92, MLANA, KIAA2012, TPTE2P2, INTU, CACNA1A, DNTTIP2, KYNU, ZNF445, KCNB1,
RP11-169L17.3, GRM6, KIF6, CCDC122, NANOG, TOGARAM2, HTN1, METTL6, DENND2C, ZSCAN30, NWD1, SSTR2, PGBD4, SRD5A1, GALR1, ADAM32, ZNF99, POLN, CYB5R5, CYP4F8, TPH2, HNRNPA1P54, GPR137C, KLRD1, PDE12,
CYP46A1, CCDC30, CRPPA, CLN5, FGF13, ZNF382, C2orf92, CFAP69, RGSL1, ZNF37A, UNC80, METTL8, A2ML1, CA5B, RP11-307A17.2, CFAP74, MTRFR, LCLAT1, TCTN1, CORIN, KCNA7, ZNF37BP, CATSPERG, FAM228B, ZKSCAN3,
AP002962.1, NPFFR1, RILPL1, ZNF780A, PKD1L2, SNTN, POTEI, FRK, SPATA6L, ST8SIA5, ZNF714, SLC1A6, AP006285.1, AP006285.2, CACNG8, WTIP, USP8, RP11-77H9.1, PCDHA4, POU5F2, SLC4A8, ZNF426, XRCC2, FAM241A, CNR2,
TCAF2, PLA2G2C, SLC4A5, OLA1P3, SLC19A4P, CTD-2554C21.2, CFAP107, ACBD7, LDHAL6CP, CCL16, OR11A1, AL023806.1, WHAMMP2, UNC13C, TMC2, ZNF674, YWHAQP5, RP5-1000K24.2, ADGRD2, ZNF667, CCDC38, MORN3, FBXW10, ERVW-1, RP11-74M13.4,
SLC35E3, WHAMMP3, TTC7B, SCRG1, NRDE2, SPTLC3, NTRK3, EYS, TMEM116, AP4S1, ZNF527, TMEM213, ASB3, ZFP42, CFAP221, EFCAB6, SLC36A2, LRRC36, IQCF3, PINLYP, SAG, PDCD6IPP2, RHD, CTCFL, AP003068.18,
CIMIP5, ZDHHC15, GVQW1, MOBP, MYCBPAP, FBXO15, TIGD1, GRM7, CYP3A43, STK33, ZNF788P, ASPA, SLC35D4, FAM186A, AC008072.1, EPPIN, PGBD2, NME7, ZNF829, OR7D2, AKR1B15, L2HGDH, MYLK3, TRIM73, ZBTB8B,
P2RX5-TAX1BP3, MACROD2, TEX9, RP5-1063M23.3, OPRM1, ORC4, SLITRK5, TP63, SNX31, ZNF26, SLC22A25, CCDC125, LDHAL6A, NEK5, DNAL1, TSPAN10, CA6, TNFRSF9, CACNB4, KCNV1, AC008132.13, ZNF333, DNAH2, TRAPPC3L, FAM221A,
PUS7L, RP11-58E21.1, TERB1, ARHGAP28, LINC02898, PDE11A, CSPG4P12, WDPCP, FUT2BP, DRC8, PLEKHA5, RP11-386I23.1, MIPOL1, RP11-484L7.2, DYNAP, ZC3H11D, ZNF713, C12orf60, NXNL2, SHC4, ADAMTS16, ODAPH, CASP14, NPAP1, PCDHA9,
PPP5D1P, DRC3, HELB, ZNF555, DDHD1, ANKRD20A3P, BEND2, RPAP2, CHRM5, SHISA9, CTB-167G5.6, RPS6KA5, ZNF471, OLAH, RP11-809N15.3, TRMT9B, FBXO24, CYP1A2, CEP43, CLLU1, TMEM78, ANKRD18B, ZNF774, SEC14L6, RIPPLY3,
ZNF493, SCAND2P, ZNHIT3, C8orf34, CA14, GLB1L3, RAD9B, TMPRSS11B, WDR31, GTF2IP7, ZNF891, HTRA4, PATE4, CSMD3, SFXN2, GADL1, ANGPT4, CCDC169, HINFP, TCF23, ZNF670-ZNF695, EFCAB3, MAGI2, ZNF826P, HRH4,
FRRS1L, CYP27C1, XKR5, CALN1, KCNJ14, ZFP82, GTF2IP11, ZNF286B, AC007040.11, CFAP97D1, ZNF726, PPM1K, APOL4, CCDC144BP, ACOXL, ATXN3, ANKRD20A19P, SCART1, SLC25A30, HTN3, RBM28, KRTAP9-6, ADAM29, FNTA, SLC7A14

Transcription factor: ZNF430 (zinc finger protein 430)
